microRNA set: positive regulation of interleukin-13 production (GO:0032736)
Species: Mus musculus
Database: miEAA, GO Annotations indirect mature

microRNAs (40):
- mmu-miR-653-5p
- mmu-miR-1942
- mmu-miR-466b-3p
- mmu-miR-9-5p
- mmu-miR-466c-3p
- mmu-let-7e-5p
- mmu-miR-466d-5p
- mmu-miR-425-5p
- mmu-miR-466o-3p
- mmu-miR-23a-3p
- mmu-miR-466f-3p
- mmu-miR-1b-5p
- mmu-miR-7a-5p
- mmu-miR-204-5p
- mmu-miR-329-3p
- mmu-miR-466h-3p
- mmu-miR-211-5p
- mmu-miR-466i-3p
- mmu-miR-27a-3p
- mmu-miR-487b-3p
- mmu-miR-338-5p
- mmu-miR-3097-5p
- mmu-miR-669f-3p
- mmu-miR-203-3p
- mmu-miR-362-3p
- mmu-miR-149-5p
- mmu-miR-466p-3p
- mmu-miR-1894-5p
- mmu-miR-182-5p
- mmu-miR-7b-5p
- mmu-miR-30a-5p
- mmu-miR-466i-5p
- mmu-miR-466m-3p
- mmu-miR-1946b
- mmu-miR-3082-5p
- mmu-miR-466k
- mmu-miR-871-5p
- mmu-miR-23b-3p
- mmu-miR-1946a
- mmu-miR-466l-5p
